# spliceosomal tri-snRNP complex assembly

Organism: Danio rerio
Source: ZFIN single-gene phenotypes, by affected structure or process
Aspect: biological process

The formation of a tri-snRNP complex containing U4 and U6 (or U4atac and U6atac) snRNAs and U5 snRNAs and associated proteins. This includes reannealing of U4 and U6 (or U4atac and U6atac) snRNAs released from previous rounds of splicing to reform the U4/U6 snRNP (or U4atac/U6atac snRNP) as well as the subsequent association of the U5 snRNP with the U4/U6 snRNP (or U4atac/U6atac snRNP) to form a tri-snRNP that is ready to reassemble into another spliceosome complex.

Genes whose perturbation gives this phenotype (2):
- prpf8 (pre-mRNA processing factor 8): (disrupted) prpf8<gl1/gl1> ZDB-PUB-130708-8
- sart3 (spliceosome associated factor 3, U4/U6 recycling protein): (disrupted) sart3<cz3/cz3> (AB) ZDB-PUB-070413-2

Identifier: GO:0000244
Synonyms: assembly of spliceosomal tri-snRNP; spliceosomal tri-snRNP assembly
Parent terms: is a spliceosomal snRNP assembly
